p75NTR recruits signalling complexes
Homo sapiens, Harmonizome dataset Reactome Pathways 2024

Link: https://reactome.org/PathwayBrowser/#/R-HSA-209543
Set type: pathway
Association: protein-pathway associations from curated pathways
Measurement: association by literature curation

Genes (13):
IKBKB, IRAK1, MYD88, NGF, NGFR, PRKCI, RIPK2, RPS27A, SQSTM1, TRAF6, UBA52, UBB, UBC
